# mucopolysaccharidosis VI

Organism: Homo sapiens
Source: Alliance of Genome Resources disease annotations
Evidence codes: IAGP association of genotype and phenotype; IEA electronic annotation

A mucopolysaccharidosis characterized by a deficiency of the lysosomal enzyme N-acetylgalactosamine 4-sulfatase.

Associated genes (4):
- TNF (tumor necrosis factor): marker via orthology, IEA based on Tnf (Rno)
- ARSB (arylsulfatase B): implicated, IAGP PMID:1550123; IAGP | implicated via orthology, IEA based on Arsb (Rno); IEA based on Arsb (Mmu), Arsb (Rno)
- ADAMTS5 (ADAM metallopeptidase with thrombospondin type 1 motif 5): marker via orthology, IEA based on Adamts5 (Rno)
- TNFSF11 (TNF superfamily member 11): marker via orthology, IEA based on Tnfsf11 (Rno)

Identifier: DOID:12800
Synonyms: ARSB deficiencies; ARSB deficiency; arylsulfatase B deficiencies; Arylsulfatase B Deficiency; deficiency of N-acetylgalactosamine-4-sulfatase; Maroteaux Lamy Syndrome
Parent terms: is a mucopolysaccharidosis
